Organism: Homo sapiens
Source: Harmonizome dataset Pathway Commons Protein-Protein Interactions
Set type: interacting protein
Association: protein-protein associations from low-throughput or high-throughput protein-protein interaction data
Measurement: association by data aggregation

Genes (15):
CSNK2A1, CSNK2A2, CSNK2B, CTNND1, CTNND2, EGFR, ERBB2, ERBB3, ERBB4, FER, FYN, HNF4A, PTPN1, RYK, SRC

Gene list: PCDH20
protocadherin 20. This gene belongs to the protocadherin gene family, a subfamily of the cadherin superfamily. This gene encodes a protein which contains 6 extracellular cadherin domains, a transmembrane domain and a cytoplasmic tail differing from those of the classical cadherins. Although its specific function is undetermined, the cadherin-related neuronal receptor is thought to play a role in the establishment and function of specific cell-cell connections in the brain. [provided by RefSeq, Jul 2008] (NCBI Entrez Gene Database, 64881)
Link: http://www.ncbi.nlm.nih.gov/gene/64881
